Disease: nephrogenic syndrome of inappropriate antidiuresis
Species: Xenopus laevis
Database: Alliance of Genome Resources disease annotations
Description: A renal tubular transport disease characterized by inappropriate antidiuretic hormone secretion resulting in inability to excrete a free water load, inappropriately concentrated urine, and undetectable or low plasma arginine vasopressin levels that has material basis in hemizygous gain-of-function mutation in the AVPR2 gene on chromosome Xq28.
Identifier: DOID:0112121
Synonyms: NSIAD
Parent terms: is a X-linked recessive disease; is a inappropriate ADH syndrome; is a renal tubular transport disease
Evidence codes: IEA electronic annotation

Associated genes (3):
- avpr2.S (arginine vasopressin receptor 2 S homeolog): implicated via orthology, IEA based on AVPR2 (Hsa)
- avpr2c.S (arginine vasopressin receptor 2C, S homeolog): implicated via orthology, IEA based on AVPR2 (Hsa)
- avpr2.L (arginine vasopressin receptor 2 L homeolog): implicated via orthology, IEA based on AVPR2 (Hsa)
